TMEM170A
Homo sapiens, miEAA, miRTarBase mature

microRNAs (102):
- hsa-miR-1827
- hsa-miR-6499-3p
- hsa-miR-4478
- hsa-miR-3612
- hsa-miR-451b
- hsa-miR-33b-5p
- hsa-miR-5699-3p
- hsa-miR-4469
- hsa-miR-650
- hsa-miR-3613-3p
- hsa-miR-1910-3p
- hsa-miR-6720-5p
- hsa-miR-6865-5p
- hsa-miR-4433a-3p
- hsa-miR-4695-5p
- hsa-miR-485-5p
- hsa-miR-33a-5p
- hsa-miR-23a-3p
- hsa-miR-455-5p
- hsa-miR-4537
- hsa-miR-6501-3p
- hsa-miR-103a-3p
- hsa-miR-139-3p
- hsa-miR-1270
- hsa-miR-5680
- hsa-miR-4649-3p
- hsa-miR-6801-5p
- hsa-miR-23c
- hsa-miR-642a-5p
- hsa-miR-6829-3p
- hsa-miR-4667-3p
- hsa-miR-4722-5p
- hsa-miR-3978
- hsa-miR-10a-5p
- hsa-miR-4768-3p
- hsa-miR-5579-3p
- hsa-miR-940
- hsa-miR-6836-3p
- hsa-miR-375-3p
- hsa-miR-4327
- hsa-miR-4432
- hsa-miR-3976
- hsa-miR-6732-3p
- hsa-miR-339-5p
- hsa-miR-607
- hsa-miR-584-5p
- hsa-miR-107
- hsa-miR-4799-5p
- hsa-miR-6815-5p
- hsa-miR-590-5p
- hsa-miR-6808-5p
- hsa-miR-4684-5p
- hsa-miR-5694
- hsa-miR-4421
- hsa-miR-10b-5p
- hsa-miR-6849-3p
- hsa-miR-4252
- hsa-miR-6771-5p
- hsa-miR-7160-5p
- hsa-miR-1247-3p
- hsa-miR-6882-3p
- hsa-miR-2276-5p
- hsa-miR-6884-5p
- hsa-miR-1184
- hsa-miR-6746-5p
- hsa-miR-4531
- hsa-miR-4723-3p
- hsa-miR-6511a-5p
- hsa-miR-6769b-3p
- hsa-miR-3929
- hsa-miR-620
- hsa-miR-3914
- hsa-miR-665
- hsa-miR-544a
- hsa-miR-6791-3p
- hsa-miR-21-5p
- hsa-miR-5586-3p
- hsa-miR-4696
- hsa-miR-6802-5p
- hsa-miR-23b-3p
- hsa-miR-6895-3p
- hsa-miR-1470
- hsa-miR-6778-3p
- hsa-miR-508-5p
- hsa-miR-6068
- hsa-miR-130a-5p
- hsa-miR-766-3p
- hsa-miR-455-3p
- hsa-miR-6509-5p
- hsa-miR-6738-3p
- hsa-miR-6800-5p
- hsa-miR-4524a-3p
- hsa-miR-6512-3p
- hsa-miR-7703
- hsa-miR-6818-3p
- hsa-miR-6516-5p
- hsa-miR-3183
- hsa-miR-6893-5p
- hsa-miR-593-3p
- hsa-miR-6892-3p
- hsa-miR-136-5p
- hsa-miR-4793-3p
